SHOC2
Homo sapiens, Harmonizome dataset Pathway Commons Protein-Protein Interactions

soc-2 suppressor of clear homolog (C. elegans). This gene encodes a protein that consists almost entirely of leucine-rich repeats, a domain implicated in protein-protein interactions. The protein may function as a scaffold linking RAS to downstream signal transducers in the RAS/ERK MAP kinase signaling cascade. Mutations in this gene have been associated with Noonan-like syndrome with loose anagen hair. [provided by RefSeq, May 2010] (NCBI Entrez Gene Database, 8036)

Link: http://www.ncbi.nlm.nih.gov/gene/8036
Set type: interacting protein
Association: protein-protein associations from low-throughput or high-throughput protein-protein interaction data
Measurement: association by data aggregation

Genes (917):
EPS8L2, FUBP1, NCAPG, SEC31B, TOP1, DNAAF10, SLC25A4, FERMT1, EXOSC10, POGZ, ACOT8, PAXIP1, MYO5C, ILF2, ALDH1B1, DHX15, SMN2, SLC25A1, EXOSC6, RPL4, PAK4, AKAP8, ACTR1A, ACTL6A, PSMC5,
SF3A1, EIF2S2, BAZ1A, CEBPZ, HSPA1B, DCTN1, IRS4, SRP19, KIF2C, MOGS, TTC27, NSF, ARFGEF2, THOC1, NUP153, ACIN1, PPP6C, NUMA1, G3BP2, PSMD13, PSMD11, GSPT1, P4HA1, SF3A3, SYMPK,
CTNNA1, PRPF40A, EIF4G3, SMARCD1, PPT1, NFIC, H2BC13, METTL13, IQGAP2, CSK, UBAP2L, CAND1, RBSN, HBS1L, TUBB1, PPP1CC, DDX39A, MSH6, SQOR, HNRNPA2B1, EIF3G, ARHGEF2, KRT1, TOP2A, CAPZA1,
DDX3X, MAP2K7, POLR1C, NELFB, EIF3E, RIOK1, YBX3, XPO1, KPNB1, RBM39, SF3B4, CCDC9, TUBB4B, RPS13, WDR36, RPLP0, MSH2, SEH1L, NPM1, ZC3H11A, PDLIM7, MYO15B, EIF3I, PFKM, SUGT1,
DDX5, ALB, HNRNPF, CCT5, RAF1, FANCD2, PSMA7, MCM7, SUPT16H, WDR33, SEPTIN9, GTF3C4, NCAPH, PFKP, AURKB, PPP1CB, SMC2, PTGES2, SCRIB, CDC5L, SRP54, CCT8, NIPBL, CEPT1, DKC1,
DNAJA2, GNL2, NDUFS2, PNN, DSP, RACGAP1, SUB1, DHCR7, IDH3G, HNRNPA3, MYO1C, SCD, TPRN, TAOK1, RFC5, PCBP2, SMARCB1, NDUFA8, PIK3R4, PSMC3, ATP9A, DDB1, AASS, KRT9, MRPS9,
IRAK1, LACTB, EXOC7, CCNB1, SLC25A11, PSMC4, IGF2BP2, MARS1, PSMA5, GNB1, XPO5, HNRNPD, YLPM1, MYH9, SND1, CNOT1, PARVB, FHOD1, ADNP, ABCF1, NUCLEOLIN, ATAD3A, SP1, SRP68, MRAS,
MED4, SKP1, NACC1, GSDME, ALDH18A1, NR2F6, SMC1A, GULP1, SUN2, LUC7L2, RRP1B, DNAH2, DIAPH1, RAB13, PUM2, RHOT2, RPN1, BUB3, PRPF8, COPG1, DECR1, EWSR1, CDC16, CDC27, HADHB,
GCDH, RPL13A, UBE2M, RPL36A, COPB2, INTS6, XPO6, EEF1G, TRAP1, CSTF3, PSMC1, SRRM2, ANLN, HNRNPAB, TOX4, IPO13, NDUFS3, RRP12, NUP50, NUDC, PLEC, KPNA2, RPP30, RPS12, HSPA12A,
PCLO, POLR2E, MTDH, LYAR, TCP1, CDKN2AIP, SERBP1, PKP3, CHERP, ACTB, TCERG1, MORF4L1, NCOR1, IMPA1, SEC23B, PBRM1, TP53BP2, TBL1XR1, CAPG, UBE2Q1, DDX54, PLOD3, LRRC47, CHEK1, RBBP5,
ATP2A2, PPP2R1B, PARVA, SMCHD1, DNAJA3, ATRX, COPA, RPL10A, MRPS34, XRCC6, SQSTM1, PLK1, RBM45, CCT3, DDX42, PPP1R18, ACTN1, SLC27A4, XRN2, RAD18, RPS3A, ACTR3, CKAP5, POLR2B, NOP2,
SPTAN1, FTSJ3, SMARCA1, RPS6KA4, CPNE3, GTPBP4, RANGAP1, EFTUD2, RPL31, EHD1, CTNNB1, RIF1, CPSF3, TUBGCP2, DHX8, OAT, HNRNPA0, CDC23, TCOF1, TMPO, RBM10, LARP1, CHTF18, EBNA1BP2, PICALM,
HELLS, GOLGA2, SLC2A1, LIMS1, RBBP7, RPSA, IPO4, WDR77, HDAC1, PPP1R8, PPP1R9A, RBM28, SRRM1, TWF1, SLC16A3, FIP1L1, RUVBL2, PPP1R11, ZBED4, USP39, SETX, PCBP1, HLTF, FBXW7, PDCD6IP,
ENAH, PPP3CB, HNRNPM, EXOC4, AGPAT5, HNRNPC, PPP1R10, NOTCH3, MSH3, CLP1, WDR5, ARSB, TUBG1, HTATSF1, COPS3, EIF2S3, ANXA7, KIF21A, EXOC2, HDAC2, MYO9A, CCT2, GCN1, LMNA, CSE1L,
ROCK2, U2SURP, CTTN, NOC2L, RNH1, ZFYVE9, HSPA6, PARP1, MDN1, TCF7L2, RPL14, BCAS2, EIF4G1, U2AF2, CDK12, BUB1B, CHD3, CLASP1, UBR2, NR2F2, LRRC40, ARL1, HACD3, RPS6KB2, RHOT1,
APBB1IP, EIF4A1, FMR1, BRD8, DDX41, NOP56, ZNF300, LDLRAP1, DDX21, ACTR2, FLNA, CHD1L, PABPC1, GSN, NDUFS1, DDX27, SNRPB2, ORC2, MAP2K2, CLTC, CHD8, ITGB1, RPS6, ANAPC1, SLC25A13,
COPS5, SEPTIN7, MAD1L1, HDLBP, TRMT1L, ARAP1, RCOR1, TRRAP, EIF3L, GTF3C3, ILK, EXOC3, RPAP3, CCNT1, COPB1, HSPH1, TARDBP, PMM1, RFC3, DYNC1H1, AURKA, DMAP1, NUP155, PRKAG1, DCTN2,
NELFCD, MORF4L2, TECR, POLG, ELP1, G3BP1, TBL2, OLA1, DRG1, EIF3H, COPS6, KRT14, DDX19A, GTF3C1, DDX1, EXOC5, SNRPD3, SRSF3, RPN2, TIAL1, EIF5B, SFPQ, LUC7L3, TLN1, SMARCAD1,
RPS19, DPF2, NAT10, BCL7C, WRN, MLH1, POP1, SMARCC1, PPP2R1A, NACA4P, RTCB, AKAP8L, SYNCRIP, RPL13, YWHAQ, USP48, KMT2D, PURA, HSPA5, RBBP4, CDC73, SRSF2, KIF11, VIM, TUBB,
SNRNP40, NOLC1, PDRG1, RING1, RPS16, PRKDC, HRAS, FASN, GATAD2A, RPL3, LRWD1, APP, C1QBP, HSP90AA1, DIAPH3, EPPK1, PGAM5, PUF60, MYH14, NSUN5, ARID1A, ABCF3, DNAJA1, EXOC1, HACL2,
NRAS, IDH3A, PSMB4, WDR82, LRPPRC, ABCB7, PPP1R2, IPO9, IPO7, PSMA3, UCHL5, CDCA2, NONO, CCDC85B, TTK, ELAVL1, RPL6, ZNF281, UTP3, MYO1B, DOCK2, DBN1, DHX33, SLC25A3, PSIP1,
DDX17, DDX19B, RNF2, TRIM28, NUP205, SUPV3L1, DNAJC13, LARP4, AHNAK, YY1, CPSF7, MYO9B, ERBIN, YTHDC2, SRSF7, DDX46, BRI3BP, PELO, NCAPD2, SRSF6, RNGTT, HNRNPA1, AFG2B, ZNF326, AFG2A,
EEFSEC, CPSF2, GNB4, RBMX, RPL15, RBM14, PWP1, L3MBTL3, PLRG1, XPOT, RFC2, NPLOC4, IMMT, SF3B2, LONP1, AP2M1, KIF18A, HNRNPR, SMARCE1, STAU1, MAGED2, UBE3C, HSPD1, EEF1A1, DDX23,
UBA5, PPP1R13B, PTBP1, THOC2, SMC3, RAD21, UBTF, RPL37A, GLYR1, ATM, OXSR1, RPL11, NIBAN2, PSMD2, DOCK8, ZNF638, SNRPD1, RBM17, NEK9, MTA2, PKN2, VRK1, ACTC1, INTS5, UPF2,
CDK9, HSPA8, NUP133, HNRNPA1L2, UBA52, ATP5MF, FBXW8, TFRC, PABPN1, IQGAP1, INTS1, GPD2, RPL23A, ASS1, SNRNP200, RPS27L, POLR2A, LUZP2, NR2C2, TAF12, RPL36, NOP58, RBM4, EIF4ENIF1, GEMIN4,
DEPDC7, INTS13, PSMA2, PPP1CA, DDX52, INTS12, ARHGEF1, UBC, ZNF148, ORC3, MYC, SLIT2, RFC4, MAPKAP1, PSMB3, DYNC1LI2, MRE11, KRAS, SMARCC2, ADISSP, UBE2N, SFMBT1, TSG101, ARF4, SNUPN,
POLD1, TRUB1, DNM1L, UNC45A, HASPIN, SUCLG1, BCLAF1, SARS1, STT3A, RPL24, SNW1, HNRNPU, BZW2, EP400, PSMD1, DDX39B, RPS25, XRCC5, IK, VASP, BLM, SMC4, EHD4, PSMB1, PSMC2,
TUFM, DOCK1, HNRNPUL1, HIRA, ENOX2, TUBB3, IQGAP3, RBM15, HSP90AB1, ACADS, DIDO1, SPTBN1, RPL7A, DIMT1, SMARCA5, XRN1, SRP72, BCR, KHDRBS1, DNAJB6, U2AF1, CNST, PFDN6, TRIM23, RFC1,
ETV6, PPP1R13L, RPS14, CUL1, SRSF1, SPTLC1, RPS8, SF3B3, GNA14, HIP1R, BRIX1, MIDEAS, PSMA1, PARP4, RPS3, RPL5, RPS9, RPL18, ATR, RPL19, ETFA, RPS20, RB1, ZNF121, BABAM1,
TUBA4A, AP1B1, BZW1, PSMD4, RPS2, NCOR2, TRIP13, FBL, SCYL2, PRPF19, RPL22, STAG1, HIGD1A, URI1, SART1, CHD4, PTPN14, FLNB, SSR4, PCF11, HNRNPH1, MVP, FEN1, GTF3C2, MYO6,
PPP1R7, EIF4A3, RANBP2, E2F3, CCT7, PPP1R9B, HSPA9, TUBA3E, YTHDF2, SF3B1, GATAD2B, POLE, BTAF1, MATR3, CDK3, PRPF6, PAK1, NUP93, LBR, RPL12, DDX50, ESR1, KIF27, PGAP1, HADHA,
PSMD3, SRPK2, CCN1, KIF4A, SMARCA2, DDX18, GTPBP2, FYTTD1, API5, UBB, TMEM33, LMTK2, RPS15A, NUP98, CHD7, ETF1, WDR18, RUVBL1, UPF1, WIZ, INTS3, SLC25A12, CCT6A, RPL7, RSL1D1,
CPT1A, RPS23, VPS33B, JUP, PSMB5, KPNA1, SRSF11, SMPD4, TOP2B, AFG3L2, FANCI, GPAM, KIFBP, ALKBH7, HSP90B1, NDUFA5, ILF3, MRPS22, DNM2, UBL4A, TNXB, PFDN2, AIFM1, RPL10, AQR,
RPL36AL, TUBGCP3, DPM1, PSMC6, MMS19, PSMD12, AP3B1, MAX, KDM1A, MLKL, TRIP12, EIF2S1, ARCN1, DNAJB11, RPL8, TF, HUWE1, SNRNP70, ADGRF5, PIH1D1, ERCC3, RPL18A, RPS18, ATP1A1, GTF2I,
FUS, IPO5, NUP37, DHX9, ATP5F1C, THRAP3, GNB2, MBD3, RPL27A, ATP5F1B, MKI67, RPS4X, EPB41L5, NDC80, KAT2A, MYBBP1A, GNL3, SRSF5, PSME4, RALY, IGF2BP1, PSMA4, DHX30, CPSF4, CAPRIN1,
ARF5, PELP1, MAP2K3, RPS26, SLC25A10, NUF2, WAPL, CDK1, EIF4G2, DDX20, SLC25A6, COPG2, PHGDH, RPL17, RPS24, CPSF1, ALPI, YBX1, PRP4K, RAD50, HSPB1, YWHAB, IDH3B, MYL6, SHROOM3,
RAE1, SEC61A1, KTI12, KPNA4, DEK, GANAB, NBN, CCT4, YWHAE, AHCTF1, HNRNPK, SLC25A5, SRPK1, TAF9, CCDC85C, BUB1, CAPZB
